# Factor Vii Deficiency

Organism: Homo sapiens
Source: Harmonizome dataset DisGeNET Gene-Disease Associations
Set type: disease
Association: gene-disease associations curated from genetic association studies
Measurement: genetic association by data aggregation from genome-wide association and other genetic association studies

Genes (9):
ATP7B EGF F10 F2 F7 F9 FGB HNF4A OAT

Link: https://www.disgenet.org/browser/0/1/0/C0015503
